# renal vesicle development

Organism: Mus musculus
Source: Gene Ontology annotations
Aspect: biological process
Evidence codes: IEP expression pattern

The process whose specific outcome is the progression of the renal vesicle over time, from its formation to the mature structure. An epithelium is a tissue that covers the internal or external surfaces of an anatomical structure. The renal vesicle is the primordial structure of the nephron epithelium, and is formed by the condensation of mesenchymal cells.

Genes annotated directly (1):
- Hey1 (hairy/enhancer-of-split related with YRPW motif 1): involved in, IEP PMID:15821257

Further genes annotated to more specific terms (13):
- Kif26b (kinesin family member 26B)
- Smo (smoothened, frizzled class receptor)
- Sall1 (spalt like transcription factor 1)
- Six2 (sine oculis-related homeobox 2)
- Ctnnb1 (catenin beta 1)
- Wnt4 (WNT family member 4)
- Gdnf (glial cell line derived neurotrophic factor)
- Pax8 (paired box 8)
- Grem1 (gremlin 1, DAN family BMP antagonist)
- Osr1 (odd-skipped related transcription factor 1)
- Lhx1 (LIM homeobox protein 1)
- Pax2 (paired box 2)
- Fmn1 (formin 1)

Identifier: GO:0072087
Parent terms: is a kidney epithelium development; part of nephron epithelium development
Child terms with annotated genes: renal vesicle morphogenesis (12); renal vesicle progenitor cell differentiation (1)
